# PMC11278853__F2

Organism: Homo sapiens
Source: Harmonizome dataset PFOCR Pathway Figure Associations 2024
Set type: pathway
Association: protein-pathway associations extracted from figures in published literature
Measurement: association by literature curation

Emerging evidence regarding the anti-cancer features of novel lipid-lowering treatments, including CETP inhibitors, bempedoic acid, and PCSK9 inhibitors (Pathway Figure Optical Character Recognition, )

Genes (7):
- ACLY (ATP citrate lyase)
- AXIN2 (axin 2)
- BAX (BCL2 associated X, apoptosis regulator)
- CCND1 (cyclin D1)
- CETP (cholesteryl ester transfer protein)
- PCSK9 (proprotein convertase subtilisin/kexin type 9)
- XIAP (X-linked inhibitor of apoptosis)

Study: PMC11278853
Link: https://pfocr.wikipathways.org/figures/PMC11278853__F2.html
